Gene set: MP_MEDIAN_CLEFT_PALATE
Species: Mus musculus
Database: MSigDB 2026.2.Mm, Mammalian Phenotype Ontology
Description: fissure along the midline of the palate
Exact source: MP:0021208

Members (6):
Sfn, Pkdcc, Sox11, Rere, Ihh, Zeb1
